# abnormal apolipoprotein level

Organism: Mus musculus
Source: Mouse Genome Informatics, Mammalian Phenotype annotations of single-gene genotypes

anomaly in the amount of the a protein that is frequently a component of a lipoprotein complex

Genes whose perturbation gives this phenotype (4):
- Ces1g (carboxylesterase 1G): Ces1g<tm1Reli>/Ces1g<tm1Reli> PMID:22806626
- Ilrun (inflammation and lipid regulator with UBA-like and NBR1-like domains): Ilrun<tm1a(KOMP)Wtsi>/Ilrun<tm1a(KOMP)Wtsi> PMID:32912065
- Pla2g6 (phospholipase A2, group VI): Pla2g6<tm1Zyao>/Pla2g6<tm1Zyao> PMID:25337551
- Uts2 (urotensin 2): Uts2<tm1Ags>/Uts2<tm1Ags> PMID:21376094

Further genes annotated to more specific terms (4):
Tm6sf2, Osbpl8, Apob, Bpnt1

Identifier: MP:0010331
Parent terms: is a abnormal protein level
Child terms with annotated genes: abnormal circulating apolipoprotein level (6)
